Organism: Homo sapiens
Source: Gene Ontology annotations
Aspect: molecular function
Evidence codes: IDA direct assay

Genes annotated directly (1):
- RAD51AP1 (RAD51 associated protein 1): enables, IDA PMID:17996710; IDA PMID:41337480

GO term: DNA strand exchange activator activity
Binds to and increases a DNA strand exchange activity.
Identifier: GO:0140619
Parent terms: is a enzyme activator activity
